tyrosine-tRNA ligase activity
Sus scrofa, Gene Ontology annotations

Catalysis of the reaction: L-tyrosine + ATP + tRNA(Tyr) = L-tyrosyl-tRNA(Tyr) + AMP + diphosphate + 2 H+.

Identifier: GO:0004831
Synonyms: tyrosyl-tRNA synthetase activity
Parent terms: is a aminoacyl-tRNA ligase activity
Aspect: molecular function
Evidence codes: IBA biological aspect of ancestor; IEA electronic annotation

Genes annotated directly (2):
- YARS1 (tyrosyl-tRNA synthetase 1): enables, IEA; IBA
- YARS2 (tyrosyl-tRNA synthetase 2): enables, IEA
